Organism: Homo sapiens
Source: Enrichr library Rare Diseases AutoRIF Gene Lists
Set type: genes associated with a disease
Resource: https://amp.pharm.mssm.edu/geneshot/

Genes (65):
ARC C2 CAPS CASP3 CCK CCL19 CCL21 CCR7 CD4 CD83 CHAD CIT COIL CTRL EMB F2 FGR FRY FST GAL GATA3 GCA GDA GHR GPI
GRP HP IDE ILF2 IRF1 ITPA KIT KLF2 MAK MIP MPO MSN MUSK NODAL NSF PALM PCNA PGD POLE POLL PRDX1 PRDX2 PRDX5 PRDX6 PTGS2
RAN REL RHO RHOA SACS STAR STAT3 TANK TBX21 TLR2 TLR9 TNF TOP2A VIP ZAP70

Gene set: Myxozoa
